Fractured vertebra
Homo sapiens, Human Phenotype Ontology gene annotations

A partial or complete breakage of the vertebra.

Identifier: HP:0041166
Synonyms: bone vertebra
Parent terms: is a Abnormal vertebral morphology; is a Bone fracture

Genes with this phenotype in their diseases (1):
- PFN1 (profilin 1): Paget disease of bone 7 (OMIM:621600, 1/1)
